GO term: L-methylmalonyl-CoA metabolic process
Species: Aspergillus nidulans FGSC A4
Database: Gene Ontology annotations
Description: The chemical reactions and pathways involving L-methylmalonyl-CoA, the L-enantiomer of 2-carboxypropanoyl-CoA. S-methylmalonyl-CoA is an intermediate in the beta oxidation of odd-numbered fatty acids in animals.
Identifier: GO:0046491
Synonyms: L-methylmalonyl-CoA metabolism
Parent terms: is a acyl-CoA metabolic process
Aspect: biological process
Evidence codes: IBA biological aspect of ancestor

Genes annotated directly (1):
- ANIA_10883 (uncharacterized protein): involved in, IBA
